Neoplastic Stem Cells
Mus musculus, miEAA, miRWalk Organs mature

microRNAs (3):
- mmu-miR-124-3p
- mmu-miR-137-3p
- mmu-miR-137-5p
